Organism: Homo sapiens
Source: MSigDB 2026.2.Hs, GO biological process

Members (283):
ABCC8, ADCY10, ADNP, AMIGO1, ANAPC2, ANKRD27, ANXA2, APPL2, ARHGAP4, ARHGEF2, ARMCX5-GPRASP2, ASCL1, ASCL2, ATOH1, B2M, BAIAP2, BCL11A, BDNF, BHLHE40, BHLHE41, BIN1, BMAL1, BMP2, BMPR2, CAMK2B,
CAPRIN1, CAPRIN2, CCL11, CDH1, CDH2, CDKL3, CDKL5, CERS2, CHODL, CLCF1, CLCN2, CNTF, CNTFR, CTNNB1, CUL7, CUX1, CUX2, CX3CL1, CX3CR1, CXCL12, CXCR4, DAAM2, DAG1, DBN1, DCC,
DCT, DHX36, DICER1, DIP2B, DISC1, DLL1, DOCK7, DPYSL5, DRD2, DRD3, DSCAM, DUSP10, DYNLT1, E2F1, EEF2K, EFNA5, EFNB3, EGR2, EPHA4, EPHA7, EPHB2, F2, FBXW8, FEZF1, FEZF2,
FGF13, FMR1, FXR1, FXR2, FZD3, FZD4, GDI1, GDPD2, GFAP, GOLGA4, GORASP1, GPER1, GPRASP3, GRM5, HAP1, HELT, HES1, HES2, HES3, HES5, HES6, HES7, HEY1, HEY2, HEYL,
HLTF, HMGB2, HOOK3, ID2, IDH2, IFNG, IGDCC4, IL1B, IL1RAPL1, IL34, IL6, ISLR, ISLR2, JUP, KDM1A, KHDC3L, KIAA0319, KIT, L1CAM, LDLR, LEF1, LHX2, LIG4, LIMK1, LRP2,
LRP4, LRP8, LTA, LYN, MACF1, MAG, MAP1B, MAP2, MAP3K13, MAP6, MAPRE3, MAPT, MBD1, MCF2, MDK, MEGF8, MEST, METRN, MIR125B1, MIR137, MIR142, MIR146A, MIR181B1, MIR181C, MIR221,
MIR222, MME, MT3, MYB, MYRF, NAP1L1, NEGR1, NEURL1, NF1, NF2, NOG, NOS1, NOTCH1, NPTN, NR1D1, NRDC, NRP1, NTN1, NTRK2, NUMB, NUMBL, OBSL1, OPRM1, PAFAH1B1, PAK1,
PARP6, PAX6, PCM1, PER2, PITX3, PLAG1, PLXNB1, PLXNB2, PLXNB3, PLXNC1, PLXND1, POU4F2, PPP1CC, PRKCH, PRKCI, PRMT5, PRTG, PRUNE1, PTEN, PTN, PTPRD, PTPRS, PTPRZ1, QKI, RAB21,
RAPGEF2, RASSF10, RELN, REST, RGMA, RGS14, RLIM, RNF10, RNF6, ROBO1, ROBO2, ROBO3, RTN4, RTN4R, RUFY3, S100A10, SEMA3G, SEMA4D, SEMA5A, SEMA6C, SEMA6D, SEMA7A, SERPINE2, SERPINF1, SHANK3,
SHOX2, SHTN1, SIRT2, SKI, SKIL, SLC30A1, SLC7A5, SLIT1, SLIT2, SLITRK1, SMARCD3, SMURF1, SNW1, SORL1, SOX10, SOX11, SOX8, SPEN, SPINT1, SPP1, SS18L1, STAU2, SYT4, TBC1D24, TENM4,
TGFB1, TGM2, THY1, TMEM98, TNF, TNFRSF1B, TRAK1, TRAK2, TREM2, TRIM11, TRIM32, TRIM46, TRPC5, TRPV2, TSPO, TTBK1, TWF2, ULK1, ULK2, VEGFA, VIM, WDR62, WNT2, WNT3, WNT3A,
WNT7A, YAP1, YTHDF2, YWHAH, ZFYVE27, ZNF335, ZNF365, ZNF488

Gene list: GOBP_REGULATION_OF_NEUROGENESIS
regulation of neurogenesis
Exact source: GO:0050767
